Gene list: PMC3941921 F3
Species: Homo sapiens
Database: Enrichr library PFOCR Pathways 2023
Study: PMC3941921
Set type: genes read from a pathway figure of a published paper
Resource: https://pfocr.wikipathways.org/

Genes (13):
- YWHAE (tyrosine 3-monooxygenase/tryptophan 5-monooxygenase activation protein epsilon)
- CAMK2D (calcium/calmodulin dependent protein kinase II delta)
- ATP1A1 (ATPase Na+/K+ transporting subunit alpha 1)
- PFN1 (profilin 1)
- YWHAB (tyrosine 3-monooxygenase/tryptophan 5-monooxygenase activation protein beta)
- TUBA1A (tubulin alpha 1a)
- ATP1A3 (ATPase Na+/K+ transporting subunit alpha 3)
- TUBB3 (tubulin beta 3 class III)
- SLC8A1 (solute carrier family 8 member A1)
- SLC25A4 (solute carrier family 25 member 4)
- TUBA1B (tubulin alpha 1b)
- TUBB2A (tubulin beta 2A class IIa)
- YWHAZ (tyrosine 3-monooxygenase/tryptophan 5-monooxygenase activation protein zeta)
